GO term: developmental growth
Species: Drosophila melanogaster
Database: Gene Ontology annotations
Description: The increase in size or mass of an entire organism, a part of an organism or a cell, where the increase in size or mass has the specific outcome of the progression of the organism over time from one condition to another.
Identifier: GO:0048589
Parent terms: is a growth; part of developmental process
Child terms with annotated genes: growth of a germarium-derived egg chamber (10); imaginal disc growth (14); multicellular organism growth (11); organ growth (2); tissue regeneration (22); developmental cell growth (54); synaptic assembly at neuromuscular junction (39); developmental growth involved in morphogenesis (81)
Aspect: biological process
Evidence codes: IEA electronic annotation; IMP mutant phenotype

Genes annotated directly (4):
- Eip63E (Ecdysone-induced protein 63E): involved in, IMP PMID:20100936
- PNUTS (Phosphatase 1 nuclear targeting subunit): involved in, IMP PMID:24204300
- CycY (Cyclin Y): involved in, IMP PMID:20100936
- InR (Insulin-like receptor): involved in, IMP PMID:16086608

Genes annotated directly: involved in, IEA (6):
Cad74A shg kug ft Cad88C CadN

Further genes annotated to more specific terms (175):
18w, Abi, Abl, Akt, al, alphaSnap, alphaTub85E, Alr, amn, Ank2, apn, arm, arr, aspr, Atg1, atl, Atpalpha, baz, bdl, ben, bi, BOD1, bsk, bun, C15,
CadN2, Caf1-180, caz, Cdc42, CG13531, CG15019, chico, cpx, Cul2, Cul5, cup, DAAM, Dad, dco, DCTN1-p150, Dg, disco-r, dlg1, dnc, Dok, dome, Dscam1, dsh, dup, eag,
Efhc1.1, Efhc1.2, Elp3, Exo70, FER, fj, Frl, fz, fz2, hep, hh, hpo, Hr51, htl, hyd, Idgf1, Imp, ine, ItgaPS4, ItgaPS5, jagn, jeb, jing, Jra, kay,
LanA, Lar, LIMK1, Liprin-alpha, Liprin-beta, Lrp4, mir-8, mle, Mmp1, Mtl, mTor, Myc, myo, mys, Nf1, NijA, NijB, NijC, Nlg1, Nlg2, Nrg, Nrx-1, Nup154, nvd, p53,
pan, par-1, pasha, path, Pdk1, Pi3K92E, Pka-C1, poe, Prosap, Ptpmeg, pygo, Rab10, Rab11, Rab5, Rac1, Rac2, rdo, repo, rgn, Rheb, Rho1, RhoGAP100F, RhoGEF2, RnrL, rut,
S6k, scaf, SCAR, scb, Septin2, sesB, Sfmbt, sgg, Sh, Shark, shd, slpr, Smox, sNPF, spin, Spn88Ea, Spn88Eb, spri, sqh, Srpk79D, stai, Stat92E, Strip, Su(var)2-10, Sxl,
Syn, Syx7, Ten-a, Ten-m, Timp, tkv, Toll-6, Tollo, tra, ttk, upd1, upd2, vari, verm, vg, Vha68-2, wg, wit, wnd, Wnt10, Wnt2, Wnt5, Wnt6, wts, Zyx
